PMC5903287-NIHMS956886-supplement-Table 2.xls-THP1 THP3 Cds Exp Down-Gene
Homo sapiens, Enrichr library Rummagene signatures

Study: PMC5903287
Set type: gene sets mined from supplementary tables of open-access papers
Resource: https://rummagene.com/

Labelled down (297):
AQP3 ZBTB4 TERT PPM1H TRMU SPPL2B CES3 FZD2 PREB TEDC2 DEPTOR NOP53 NDFIP1 MMUT CTSL AASS IDH1 MEGF6 TGM5 KLF2 NTSR1 PSG6 PRTN3 DHRS9 SEL1L3
ZNHIT2 BORCS6 NKD2 NHERF1 SPRED2 CBX7 NR2F6 MLC1 DMRTA2 B3GNT7 VIM NUDT16L1 ATP5IF1 GLO1 HSPB1 ARRDC4 DOHH CPNE3 SOWAHD DHTKD1 IFT57 NOTUM ABCA3 PSG4 CEACAM7
BRMS1L SERPINB10 EVI2B CAT PPDPF ZNF317 ZKSCAN8 SMIM10L1 PPP1R35 PODXL2 JAG2 FRAT1 ZNF768 IL18 CENPH PNMA1 SLC46A3 USF2 MID1IP1 CETN3 AAK1 GPA33 EPAS1 RTL8A CFD
DEFB1 ANXA4 DPEP1 RTL8B CASTOR1 HHEX PIN1 LTC4S ATP5F1D NECAB3 ZNF580 PSG3 H6PD METRN THUMPD1 CITED4 PBXIP1 RNASEH2B SLITRK5 KAT6B PLA2G12A RNF181 SPG21 AKR7L SESN3
MS4A3 RCOR2 ASPNAT RIC1 LRP3 TRABD ABHD17A RIMS3 SAC3D1 SREK1IP1 CXCR2 MIF ZNF569 PSG8 DSCC1 MTARC1 YPEL3 SNX24 OBSL1 PPP1R3G SPATC1L NUP54 SCAND1 RNF122 ZFPM1
SLC25A12 PELI2 PRXL2A C5 ERP29 CCNG2 CEACAM5 DPM3 DLX3 SLC44A1 RTL8C KBTBD11 FAM117B LRRC45 PSG9 BCL2 SYF2 ADAMTS2 SALL4 TPGS1 NRGN NELFA TUBA4A SNTB1 JCAD
GLCCI1 ABHD8 MYADM MIMS2 MPST ALKBH7 CWC27 TMEM131L MZT2B NREP APOE CDT1 LDLRAP1 CORO2A GPR63 CACNB1 TMEM160 CCDC106 MRPL55 GAMT PTDSS1 CTSV PSAT1 CTNNAL1 CBX4
SLC25A1 GLB1 LAMP5 RGS18 PPP1R27 NUDT7 CRAT BIK H1-10 UBXN6 CCDC85B CASTOR3P KLF15 HCN2 MAP2K6 TUSC1 THYN1 UCP2 AKR7A3 COMMD6 EZH1 APBA1 FBXL17 CPE AKR7A2
MRPL23 HEBP2 CPT1A PCSK4 SLC39A10 GPD1L CTSF ZNF711 SLC25A42 CLEC11A VHL VAMP8 SLC40A1 SECISBP2L NFE2 L3MBTL1 DCPS TAF4 GNAI1 RNH1 LIPT1 F13A1 ACACB PAIP1 CEACAM6
PHGDH OSBPL7 HEYL MKS1 NCAM2 BDH1 CASTOR2 TUBA1A CRYL1 ZNF696 GNG7 COX5B EHHADH MED18 MZT2A CEACAM1 SEMA6B BSPRY SPON2 CORO1B SEMA3G PDLIM1 STAR CCNG1 PSG1
RIMOC1 SLC39A3 AK2 PLAC8 MXD4 E4F1 RAB33A STMN1 LTA4H ELANE MRPL51 OLFML3 RACGAP1 ZNF579 RABAC1 ADAMTS1 NME3 PROS1 TRIM52 SLC25A10 ACADSB ARX MRPL33 ANP32B RAB44
MRPL41 FRA10AC1 ENHO SIVA1 IGF2BP2 PCBD1 PSG7 BEX4 OCRL SCCPDH VAT1L TRIM58 PNCK CAPN7 SMIM20 NANS RPL13 IRX3 NCALD CLDN12 NPDC1 TMEM37
